Organism: Saccharomyces cerevisiae S288C
Source: Gene Ontology annotations
Aspect: molecular function
Evidence codes: IBA biological aspect of ancestor; IDA direct assay; IEA electronic annotation; IGI genetic interaction; IMP mutant phenotype

Genes annotated directly (3):
- CDC13 (telomere-binding protein CDC13): enables, IDA PMID:19043074; IBA
- PIF1 (DNA helicase PIF1): enables, IDA PMID:16121131; IMP PMID:16121131; IEA
- PXR1: enables, IGI with EST2 PMID:14977919; IMP PMID:14977919

GO term: telomerase inhibitor activity
Binds to and stops, prevents or reduces the activity of telomerase.
Identifier: GO:0010521
Parent terms: is a enzyme inhibitor activity
